# protein poly-ADP-ribosylation

Organism: Dictyostelium discoideum
Source: Gene Ontology annotations
Aspect: biological process
Evidence codes: IEA electronic annotation

The transfer of multiple ADP-ribose residues from NAD to a protein amino acid, forming a poly(ADP-ribose) chain.

Genes annotated directly (2):
- adprt1A (NAD+ ADP-ribosyltransferase): involved in, IEA
- adprt1B (NAD+ ADP-ribosyltransferase): involved in, IEA

Identifier: GO:0070212
Synonyms: addition of poly-ADP-ribose to protein; poly(ADP-ribose) addition to protein; protein amino acid poly-ADP-ribosylation; protein poly(ADP-ribose) synthesis
Parent terms: is a post-translational protein modification
